Gene set: 3-Hydroxyisobutyric aciduria
Species: Homo sapiens
Database: Enrichr library Rare Diseases AutoRIF ARCHS4 Predictions
Set type: genes associated with a disease
Resource: https://amp.pharm.mssm.edu/geneshot/

Genes (200):
CYP2C9, F9, TMPRSS6, RBP5, CYP4A11, CYP2D6, PLG, UGT1A9, CFB, UGT2B15, GBP7, ANGPTL3, HGFAC, ACSM5, UGT1A4, CES1, EHHADH, ACSM2A, SLC38A3, SERPINC1, SEC16B, RBP4, SLC2A2, FGL1, PCK1,
ALB, C4B, C2, CFHR3, UROC1, ORM1, KLKB1, CFHR2, PRODH2, UGT3A1, CYP8B1, ASL, GLYCTK, TMEM176A, PC, PROC, ACSM2B, F2, AMBP, FGA, EPHX1, PCK2, APOA5, CYP2E1, ADH4,
FCN2, AFM, ITIH4, CYP4F2, HSD17B6, AADAC, ACOT12, MST1, RP5-966M1.6, MAT1A, ADH1B, RP4-608O15.3, C8A, PAH, AKR1C4, UGT2B4, BAAT, UGT2B7, ASGR2, AMDHD1, CFHR1, HPD, MASP2, SULT2A1, ADI1,
GJB1, APOC4-APOC2, SLC28A1, LPA, C3P1, C9, CYP2C19, CYP2B6, CFHR4, APCS, GLYATL1, TFR2, F12, GATM, C8B, SDS, PLGLB2, SAA4, GLYAT, APOC4, HPR, GYS2, ARG1, A1BG, ADH1C,
ACY1, SLC22A7, BHMT2, SERPINF2, SERPINA1, HPX, F7, HAO1, PGLYRP2, APOC1, TMT1A, ADH6, OIT3, FGG, HP, FGB, DAO, SHMT1, OTC, GPT, MTARC2, F13B, SLC25A47, RGN, ALDH2,
CYP2A6, SLC22A10, ABCB4, C4A, ALDH1L1, FMO3, APOF, SERPINA4, MTND4P20, AGXT, CFH, H6PD, HPN, DIO1, CYP2C8, MAOB, SLC10A1, TST, PON1, POR, ACOX2, CFHR5, ABCG8, ACAA1, FETUB,
HAO2, ALDH4A1, APOH, HRG, SLC22A1, ORM2, HMGCS2, CYP4A22, MBL2, INHBC, CYP2J2, FTCD, SERPING1, ANG, C4BPA, DPYS, HGD, NR1I2, HABP2, AGXT2, C6, NAT2, DMGDH, UGT2B10, CPB2,
SLCO1B1, CYP27A1, AOX1, RP11-35N6.6, TAT, ABCB11, LDHD, F11, IGFALS, GCKR, TDO2, AZGP1P1, GNMT, VTN, KNG1, APOC3, BHMT, NR1H4, APOC2, UGT1A3, CYP2C18, SLC27A2, C1S, ITIH1, ADH1A
